Phenotype: Shoulder flexion contracture
Species: Homo sapiens
Database: Human Phenotype Ontology gene annotations
Description: Chronic reduction in active and passive mobility of the shoulder joint due to structural changes in muscle, tendons, ligaments, or skin that prevents normal movement.
Identifier: HP:0003044
Parent terms: is a Shoulder contracture

Genes with this phenotype in their diseases (9):
- TNNT1 (troponin T1, slow skeletal type): Amish nemaline myopathy (ORPHA:98902, frequent); nemaline myopathy 5 (OMIM:605355)
- MYL11 (myosin light chain 11): arthrogryposis, distal, type 1C (OMIM:619110, 2/15)
- COL12A1 (collagen type XII alpha 1 chain): Myopathic Ehlers-Danlos syndrome (ORPHA:536516, occasional)
- HSPG2 (heparan sulfate proteoglycan 2): Schwartz-Jampel syndrome type 1 (OMIM:255800); Schwartz-Jampel syndrome (ORPHA:800, frequent)
- SCN4A (sodium voltage-gated channel alpha subunit 4): congenital myopathy 22B (OMIM:620369, 1/10)
- RNU4ATAC (RNA, U4atac small nuclear): microcephalic osteodysplastic primordial dwarfism type I (OMIM:210710)
- KY (kyphoscoliosis peptidase): myofibrillar myopathy 7 (OMIM:617114, 1/1)
- JAG2 (jagged canonical Notch ligand 2): muscular dystrophy, limb-girdle, autosomal recessive 27 (OMIM:619566, 3/23)
- MYH3 (myosin heavy chain 3): Freeman-Sheldon syndrome (OMIM:193700)
